Gene set: dorsal nerve cord
Species: Homo sapiens
Database: Harmonizome dataset TISSUES Text-mining Tissue Protein Expression Evidence Scores
Description: The dorsal tubular cord of nervous tissue above the notochord of a chordate that comprises or develops into the central nervous system. (BRENDA Tissue and Enzyme Source Ontology, BTO_0002329)
Set type: tissue
Association: protein-tissue associations from automated text-mining of biomedical literature
Measurement: association by text-mining

Genes (17):
- HOXB3 (homeobox B3)
- PHF12 (PHD finger protein 12)
- TOB1 (transducer of ERBB2, 1)
- ATXN3 (ataxin 3)
- CHRD (chordin)
- NEUROG3 (neurogenin 3)
- PPY (pancreatic polypeptide)
- NID1 (nidogen 1)
- SLC18A3 (solute carrier family 18 member A3)
- RARS1 (arginyl-tRNA synthetase 1)
- PF4 (platelet factor 4)
- PYY (peptide YY)
- MNX1 (motor neuron and pancreas homeobox 1)
- TAC1 (tachykinin precursor 1)
- B3GAT1 (beta-1,3-glucuronyltransferase 1)
- BMP2 (bone morphogenetic protein 2)
- BCHE (butyrylcholinesterase)
